Disease: vasculogenic impotence
Species: Danio rerio
Database: Alliance of Genome Resources disease annotations
Description: An impotence that is characterized by an inability to achieve and maintain an erection due to defects in the arterial blood flow to the penis or a defect in venous occlusive function allowing blood drainage from the erectile tissue.
Identifier: DOID:4762
Synonyms: arteriogenic impotence; Penile Venous Leakage; venogenic impotence
Parent terms: is a impotence
Evidence codes: IEA electronic annotation

Associated genes (6):
- angpt2a (angiopoietin 2a): marker via orthology, IEA based on Angpt2 (Rno)
- apoda.2 (apolipoprotein Da, duplicate 2): marker via orthology, IEA based on Apod (Rno)
- apodb (apolipoprotein Db): marker via orthology, IEA based on Apod (Rno)
- pde5ab (phosphodiesterase 5A, cGMP-specific, b): implicated via orthology, IEA based on Pde5a (Rno)
- tgfbr2a (transforming growth factor beta receptor 2a): marker via orthology, IEA based on TGFBR2 (Hsa)
- tgfbr2b (transforming growth factor beta receptor 2b): marker via orthology, IEA based on TGFBR2 (Hsa)
